Organism: Homo sapiens
Source: miEAA, miRWalk GO mature

microRNAs (7):
- hsa-miR-155-5p
- hsa-miR-193b-3p
- hsa-miR-25-3p
- hsa-miR-124-3p
- hsa-miR-215-5p
- hsa-miR-615-3p
- hsa-miR-192-5p

microRNA set: GO0000405 bubble dna binding
